Organism: Homo sapiens
Source: Harmonizome dataset TargetScan Predicted Conserved microRNA Targets
Set type: microRNA
Association: target gene-microRNA associations predicted using conserved miRNA seed sequences
Measurement: association by computational motif search

Genes (285):
PRKD1, C11orf24, NUP58, CEMIP, RFX4, NFYB, ERBB4, PGM5, ZNF24, PLEKHA8, TAOK3, RAP1A, OSGIN2, TUBB3, N4BP3, PTX3, MKRN1, YPEL1, SPCS3, DNALI1, PLAT, VTI1A, DTL, WWC2, FOXJ2,
TRAF3, SOX4, GDA, FBXO44, RICTOR, ZFYVE26, HOXC8, ZNF652, NYNRIN, GOLPH3L, RGS7BP, MACIR, RBPMS2, PRKD3, SDK2, ELOVL6, CCDC3, GJB1, RC3H1, CPEB2, KLF12, SSR3, EIF2S2, GNAI2, FLRT2,
TMTC2, SESN1, SMAD1, APPBP2, SCAF11, EPHA2, PLXNB2, CALB1, TMEM178B, AP3B1, UNC5C, FGF1, TOR1AIP2, PDS5B, MYCL, ELMO2, ATP2C1, BACE1, GRM5, STK40, ABHD13, XDH, SALL3, GABARAPL1, RIN2,
STX5, ARNT, XK, RPS6KA3, NFKBIZ, SLC5A3, EFNA2, UBE2L3, CCNA2, LENG8, IPO9, ARHGEF15, RFX5, MPRIP, TMEM151B, SESTD1, PEAK1, FCRL4, EPB41L4B, SYNC, GABPA, RAB39B, ANK3, SEZ6L, MGA,
CNNM1, CDC42EP3, PPP1R9B, SHTN1, ABLIM3, SIK3, ASRGL1, FAM110C, ATXN7L1, TBC1D22B, TIA1, BAZ2A, USF3, CDK13, PPP2CA, ZEB1, PAM, ARHGAP20, BCL2L2, CHIC1, NLGN1, CNOT6L, CCDC178, CIPC, FBXL20,
MAPK10, PRKACA, ATP1B2, EGLN2, PTGDR, CEBPB, MOB1B, KTN1, LYPD6, MIER2, SPRTN, HNRNPUL2, RASL10B, RAB1B, RGS16, WFIKKN2, TAOK1, MBLAC2, OTUD6B, UCHL5, PEG10, LAG3, PPARGC1B, SBF1, NR2C2,
RNF121, CRLS1, MIER1, MAP3K20, LINC02914, BMPR2, TTPA, SNX9, CCR5, HIP1, NDFIP2, WDR33, DPP4, GRIK2, PHF14, IL12B, DCUN1D5, KCNG3, ELMO1, MMGT1, PLEKHM1, BICRAL, FGF7, SNAPC3, PALM2AKAP2,
CFAP418, KCNN2, SHISAL1, RAB11FIP2, OSBPL2, UBE2G1, STX17, TBL1X, INHBB, VANGL2, NTM, ITM2C, OPCML, AZI2, BPTF, GINS3, HTR2C, TAF1, PKIA, GLDN, LOX, ATP6V1C1, HIPK2, TFDP2, ANTXR2,
MMP16, KPNA1, AAR2, XIAP, DCUN1D3, ZNF532, TXNIP, FOXN3, DCLK3, PPP3CA, PYGO2, CCNT2, ARK2C, SPNS3, CD44, OPRL1, ARFIP2, CDRT4, TVP23C-CDRT4, TFRC, PEDS1, CDIP1, HEYL, ANKH, XPNPEP3,
TRPS1, COLGALT2, FBXO33, SLC1A3, CTBP2, XPO4, CAMKV, LRATD1, OTULIN, TMEM164, MTR, PRCD, PCDH19, NCOA7, PPP1R15B, MLLT1, CISD2, ZDHHC3, CUL3, TMEM135, ZBED4, OSBPL8, DCLK1, CHURC1, LPCAT2,
CNGB3, PDK3, WWP2, MARCHF3, QKI, ONECUT2, SSR1, TNPO1, PTEN, ERG, RTKN2, RAB3B, POLR3H, NSL1, MTDH, DSEL, NSD1, FLI1, PHF21A, SLC25A53, NFIA, TRIM13, CA5B, STRN, AMER1,
PTPN14, DIO2, KIAA0040, NKD1, STUM, BNC2, PLEKHM3, PSEN1, MAP3K2, TSPAN14

Gene set: hsa-miR-4526
Link: http://www.targetscan.org/cgi-bin/targetscan/vert_70/targetscan.cgi?mirg=hsa-miR-4526
